Organism: Homo sapiens
Source: Enrichr library GeDiPNet 2023
Set type: genes associated with a disease
Resource: http://gedipnet.bicnirrh.res.in/

Genes (14):
- CASP3 (caspase 3)
- CAT (catalase)
- CHRM2 (cholinergic receptor muscarinic 2)
- GRM5 (glutamate metabotropic receptor 5)
- HGF (hepatocyte growth factor)
- INSR (insulin receptor)
- LEPR (leptin receptor)
- MME (membrane metalloendopeptidase)
- MMP2 (matrix metallopeptidase 2)
- MMP9 (matrix metallopeptidase 9)
- NTF3 (neurotrophin 3)
- SGK1 (serum/glucocorticoid regulated kinase 1)
- TGFB1 (transforming growth factor beta 1)
- TLR4 (toll like receptor 4)

Gene list: Asymmetric Diabetic Proximal Motor Neuropathy
